Organism: Homo sapiens
Source: Gene Ontology annotations
Aspect: biological process
Evidence codes: IEA electronic annotation; IGI genetic interaction; IMP mutant phenotype; ISS sequence or structural similarity

Genes annotated directly (6):
- TIFAB (TIFA inhibitor): involved in, IGI with DCANP1, NEUROG1 PMID:23419067
- NEUROG1 (neurogenin 1): involved in, IGI with TIFAB, DCANP1 PMID:23419067
- MCM2 (minichromosome maintenance complex component 2): involved in, IMP PMID:26196677
- PAX2 (paired box 2): involved in, ISS
- DCANP1 (dendritic cell associated nuclear protein 1): involved in, IGI with TIFAB, NEUROG1 PMID:23419067
- HOXA1 (homeobox A1): involved in, IMP PMID:16155570

Genes annotated directly: involved in, IEA (17):
SLC17A8, GABRA5, GABRB3, ADAM10, PAFAH1B1, CALB1, ATP2B2, KCNQ1, KCNK2, SLC26A5, GATA2, CCNA2, GATA3, GABRB2, EPHA4, SOBP, KCNK3

Further genes annotated to more specific terms (10):
HPN MYO3A MYO3B NECTIN1 NECTIN3 POU3F4 SOX9 TBX1 TBX18 TBX2

GO term: cochlea development
The progression of the cochlea over time from its formation to the mature structure. The cochlea is the snail-shaped portion of the inner ear that is responsible for the detection of sound.
Identifier: GO:0090102
Parent terms: is a animal gross anatomical part developmental process; part of inner ear development
Child terms with annotated genes: cochlea morphogenesis (15)
